# arcus senilis

Organism: Homo sapiens
Source: Rat Genome Database disease ontology annotations
Evidence codes: IAGP association of genotype and phenotype

A corneal disease in which there is a deposition of phospholipid and cholesterol in the corneal stroma and anterior sclera.

Genes annotated directly (2):
- KERA (keratocan): IAGP PMID:10802664
- LDLR (low density lipoprotein receptor): IAGP from ClinVar PMID:10206683; IAGP from ClinVar PMID:10978268; IAGP from ClinVar PMID:11295843; 8 more

Identifier: DOID:11342
Synonyms: Arcus Corneae; arcus of cornea; Corneal Arcus
Parent terms: is a corneal degeneration; is a Corneal Opacity
